Disease: Keratitis Fugax Hereditaria
Species: Homo sapiens
Database: Rat Genome Database disease ontology annotations
Identifier: DOID:9008610
Synonyms: Keratoendotheliitis Fugax Hereditaria
Parent terms: is a keratitis
Evidence codes: IAGP association of genotype and phenotype

Genes annotated directly (1):
- NLRP3 (NLR family pyrin domain containing 3): IAGP from OMIM; IAGP from ClinVar PMID:11687797; IAGP from ClinVar PMID:21109514; 3 more
